Organism: Gallus gallus
Source: miEAA, miRBase Family precursor

microRNAs (5):
- gga-mir-130a
- gga-mir-130c
- gga-mir-130b
- gga-mir-301a
- gga-mir-301b

microRNA set: mir-130
